carbohydrate biosynthetic process
Homo sapiens, Gene Ontology annotations

The chemical reactions and pathways resulting in the formation of carbohydrates, any of a group of organic compounds based of the general formula Cx(H2O)y.

Identifier: GO:0016051
Synonyms: anabolic carbohydrate metabolic process; anabolic carbohydrate metabolism; carbohydrate anabolism; carbohydrate biosynthesis; carbohydrate formation; carbohydrate synthesis
Parent terms: is a carbohydrate metabolic process; is a biosynthetic process
Child terms with annotated genes: polysaccharide biosynthetic process (21); oligosaccharide biosynthetic process (26); alditol biosynthetic process (4); monosaccharide biosynthetic process (45)
Aspect: biological process
Evidence codes: IEA electronic annotation; ISS sequence or structural similarity

Genes annotated directly (1):
- ST8SIA6 (ST8 alpha-N-acetyl-neuraminide alpha-2,8-sialyltransferase 6): involved in, ISS PMID:11980897

Genes annotated directly: involved in, IEA (10):
B3GAT2, CHST10, CHST11, CHST12, CHST13, CHST14, CHST8, CHST9, NANS, PARP1

Further genes annotated to more specific terms (91):
- ACADM (acyl-CoA dehydrogenase medium chain)
- AGL (amylo-alpha-1,6-glucosidase and 4-alpha-glucanotransferase)
- AKR1B1 (aldo-keto reductase family 1 member B)
- ALDOA (aldolase, fructose-bisphosphate A)
- ALDOB (aldolase, fructose-bisphosphate B)
- ALDOC (aldolase, fructose-bisphosphate C)
- ATF4 (activating transcription factor 4)
- B3GALNT1 (beta-1,3-N-acetylgalactosaminyltransferase 1 (Globoside blood group))
- B3GALT1 (beta-1,3-galactosyltransferase 1)
- B3GALT2 (beta-1,3-galactosyltransferase 2)
- B3GALT4 (beta-1,3-galactosyltransferase 4)
- B3GALT5 (beta-1,3-galactosyltransferase 5)
- B4GALNT2 (beta-1,4-N-acetyl-galactosaminyltransferase 2 (SID blood group))
- B4GALT1 (beta-1,4-galactosyltransferase 1)
- CHST15 (carbohydrate sulfotransferase 15)
- CRTC2 (CREB regulated transcription coactivator 2)
- CRY1 (cryptochrome circadian regulator 1)
- ENO1 (enolase 1)
- ENO2 (enolase 2)
- ENO3 (enolase 3)
- EPM2A (EPM2A glucan phosphatase, laforin)
- EXT1 (exostosin glycosyltransferase 1)
- EXT2 (exostosin glycosyltransferase 2)
- FBP1 (fructose-bisphosphatase 1)
- FBP2 (fructose-bisphosphatase 2)
- FUT1 (fucosyltransferase 1 (H blood group))
- FUT2 (fucosyltransferase 2 (H blood group))
- FUT3 (fucosyltransferase 3 (Lewis blood group))
- FUT4 (fucosyltransferase 4)
- FUT5 (fucosyltransferase 5)
- FUT6 (fucosyltransferase 6)
- FUT7 (fucosyltransferase 7)
- FUT8 (fucosyltransferase 8)
- FUT9 (fucosyltransferase 9)
- G6PC1 (glucose-6-phosphatase catalytic subunit 1)
- G6PC2 (glucose-6-phosphatase catalytic subunit 2)
- G6PC3 (glucose-6-phosphatase catalytic subunit 3)
- G6PD (glucose-6-phosphate dehydrogenase)
- GAPDH (glyceraldehyde-3-phosphate dehydrogenase)
- GAPDHS (glyceraldehyde-3-phosphate dehydrogenase, spermatogenic)
- GBE1 (1,4-alpha-glucan branching enzyme 1)
- GOT1 (glutamic-oxaloacetic transaminase 1)
- GPI (glucose-6-phosphate isomerase)
- GYG1 (glycogenin 1)
- GYG2 (glycogenin 2)
- GYS1 (glycogen synthase 1)
- GYS2 (glycogen synthase 2)
- HAS1 (hyaluronan synthase 1)
- HAS2 (hyaluronan synthase 2)
- HAS3 (hyaluronan synthase 3)
- LALBA (lactalbumin alpha)
- LEP (leptin)
- MDH2 (malate dehydrogenase 2)
- MGAT2 (alpha-1,6-mannosyl-glycoprotein 2-beta-N-acetylglucosaminyltransferase)
- MPDU1 (mannose-P-dolichol utilization defect 1)
- NHLRC1 (NHL repeat containing E3 ubiquitin protein ligase 1)
- NR1D1 (nuclear receptor subfamily 1 group D member 1)
- PC (pyruvate carboxylase)
- PCK1 (phosphoenolpyruvate carboxykinase 1)
- PCK2 (phosphoenolpyruvate carboxykinase 2, mitochondrial)
- PER2 (period circadian regulator 2)
- PFKFB1 (6-phosphofructo-2-kinase/fructose-2,6-biphosphatase 1)
- PFKFB2 (6-phosphofructo-2-kinase/fructose-2,6-biphosphatase 2)
- PFKFB3 (6-phosphofructo-2-kinase/fructose-2,6-biphosphatase 3)
- PFKFB4 (6-phosphofructo-2-kinase/fructose-2,6-biphosphatase 4)
- PGAM1 (phosphoglycerate mutase 1)
- PGAM2 (phosphoglycerate mutase 2)
- PGK1 (phosphoglycerate kinase 1)
- PGK2 (phosphoglycerate kinase 2)
- PGM1 (phosphoglucomutase 1)
- PGM2 (phosphoglucomutase 2)
- PGP (phosphoglycolate phosphatase)
- PPARGC1A (PPARG coactivator 1 alpha)
- PPP1R3C (protein phosphatase 1 regulatory subunit 3C)
- RBP4 (retinol binding protein 4)
- SDS (serine dehydratase)
- SLC25A10 (solute carrier family 25 member 10)
- SLC25A11 (solute carrier family 25 member 11)
- SLC25A13 (solute carrier family 25 member 13)
- SLC37A4 (solute carrier family 37 member 4)
- SLC39A14 (solute carrier family 39 member 14)
- SORD (sorbitol dehydrogenase)
- ST3GAL2 (ST3 beta-galactoside alpha-2,3-sialyltransferase 2)
- ST3GAL3 (ST3 beta-galactoside alpha-2,3-sialyltransferase 3)
- ST3GAL4 (ST3 beta-galactoside alpha-2,3-sialyltransferase 4)
- ST3GAL6 (ST3 beta-galactoside alpha-2,3-sialyltransferase 6)
- ST6GALNAC1 (ST6 N-acetylgalactosaminide alpha-2,6-sialyltransferase 1)
- ST6GALNAC5 (ST6 N-acetylgalactosaminide alpha-2,6-sialyltransferase 5)
- ST6GALNAC6 (ST6 N-acetylgalactosaminide alpha-2,6-sialyltransferase 6)
- TPI1 (triosephosphate isomerase 1)
- UGP2 (UDP-glucose pyrophosphorylase 2)
